Leukemia_Frank06_128genes
Homo sapiens, GeneSigDB

Supplementary Table 2. Genes with highest discriminatory power (n=128) according to the SVM-RFE method discriminating CML patients with different primary cytogenetic response.

Tissue: Leukemia
Study organism: Human
Platform: affy_U133A
Source paper: PMID 16728981, SuppTable21

Genes (118):
- AC006276.1
- AC010724.1
- ACADVL (acyl-CoA dehydrogenase very long chain)
- ACSM3 (acyl-CoA synthetase medium chain family member 3)
- ACY1 (aminoacylase 1)
- ADCY6 (adenylate cyclase 6)
- ADCY9 (adenylate cyclase 9)
- AKAP7 (A-kinase anchoring protein 7)
- AMT (aminomethyltransferase)
- ANAPC5 (anaphase promoting complex subunit 5)
- AREG (amphiregulin)
- ART1 (ADP-ribosyltransferase 1)
- ASXL1 (ASXL transcriptional regulator 1)
- ATP6V0A2 (ATPase H+ transporting V0 subunit a2)
- BLK (BLK proto-oncogene, Src family tyrosine kinase)
- BTNL2 (butyrophilin like 2)
- C1orf216 (chromosome 1 open reading frame 216)
- CACNA2D3 (calcium voltage-gated channel auxiliary subunit alpha2delta 3)
- CASP9 (caspase 9)
- CCHCR1 (coiled-coil alpha-helical rod protein 1)
- CELSR2 (cadherin EGF LAG seven-pass G-type receptor 2)
- CHD1L (chromodomain helicase DNA binding protein 1 like)
- CHRNB1 (cholinergic receptor nicotinic beta 1 subunit)
- COCH (cochlin)
- CRP (C-reactive protein)
- DAG1 (dystroglycan 1)
- DDB2 (damage specific DNA binding protein 2)
- DDX11 (DEAD/H-box helicase 11)
- DIS3 (DIS3 exosome endoribonuclease and 3'-5' exoribonuclease)
- DNAI2 (dynein axonemal intermediate chain 2)
- DOCK6 (dedicator of cytokinesis 6)
- ENPP2 (ectonucleotide pyrophosphatase/phosphodiesterase 2)
- FAN1 (FANCD2 and FANCI associated nuclease 1)
- FASTKD4 (FASTK mitochondrial RNA regulator 4)
- FBXO34 (F-box protein 34)
- FDPSP5 (farnesyl diphosphate synthase pseudogene 5)
- FOXA1 (forkhead box A1)
- FOXJ1 (forkhead box J1)
- GCC1 (GRIP and coiled-coil domain containing 1)
- GOLM1 (golgi membrane protein 1)
- GPR132 (G protein-coupled receptor 132)
- GRID2 (glutamate ionotropic receptor delta type subunit 2)
- GRIN1 (glutamate ionotropic receptor NMDA type subunit 1)
- GSS (glutathione synthetase)
- HERC2P9 (HERC2 pseudogene 9)
- HRAS (HRas proto-oncogene, GTPase)
- HSPBP1 (HSPA (Hsp70) binding protein 1)
- ID1 (inhibitor of DNA binding 1)
- IDH3A (isocitrate dehydrogenase (NAD(+)) 3 catalytic subunit alpha)
- IFT52 (intraflagellar transport 52)
- IFT74 (intraflagellar transport 74)
- IGSF3 (immunoglobulin superfamily member 3)
- INHBA (inhibin subunit beta A)
- KCNQ2 (potassium voltage-gated channel subfamily Q member 2)
- KNOP1 (lysine rich nucleolar protein 1)
- KRT15 (keratin 15)
- LARGE1 (LARGE xylosyl- and glucuronyltransferase 1)
- LPCAT4 (lysophosphatidylcholine acyltransferase 4)
- LRRC19 (leucine rich repeat containing 19)
- MAN2B1 (mannosidase alpha class 2B member 1)
- MRPL2 (mitochondrial ribosomal protein L2)
- MSH3 (mutS homolog 3)
- NEFH (neurofilament heavy chain)
- NEFL (neurofilament light chain)
- NEK3 (NIMA related kinase 3)
- NLE1 (notchless homolog 1)
- NPR1 (natriuretic peptide receptor 1)
- ODAD2 (outer dynein arm docking complex subunit 2)
- OTUD7B (OTU deubiquitinase 7B)
- PDE1B (phosphodiesterase 1B)
- PHKA1 (phosphorylase kinase regulatory subunit alpha 1)
- PLEKHA5 (pleckstrin homology domain containing A5)
- PLXND1 (plexin D1)
- POLDIP3 (DNA polymerase delta interacting protein 3)
- PON2 (paraoxonase 2)
- PROM1 (prominin 1)
- PRR4 (proline rich 4)
- PSKH1 (protein serine kinase H1)
- PZP (PZP alpha-2-macroglobulin like)
- R3HDM1 (R3H domain containing 1)
- RAB11FIP3 (RAB11 family interacting protein 3)
- RAI2 (retinoic acid induced 2)
- RCN1 (reticulocalbin 1)
- RND2 (Rho family GTPase 2)
- RP11-69I8.2
- RPE65 (retinoid isomerohydrolase RPE65)
- RPH3A (rabphilin 3A)
- RPL35A (ribosomal protein L35a)
- SAPCD1 (suppressor APC domain containing 1)
- SCARB1 (scavenger receptor class B member 1)
- SEPTIN8 (septin 8)
- SGCD (sarcoglycan delta)
- SH3BP4 (SH3 domain binding protein 4)
- SNRPA (small nuclear ribonucleoprotein polypeptide A)
- STON1 (stonin 1)
- TAX1BP3 (Tax1 binding protein 3)
- TBL3 (transducin beta like 3)
- TBX2 (T-box transcription factor 2)
- TEAD1 (TEA domain transcription factor 1)
- THOC1 (THO complex subunit 1)
- THPO (thrombopoietin)
- TM4SF20 (transmembrane 4 L six family member 20)
- TMEM97 (transmembrane protein 97)
- TPSAB1 (tryptase alpha/beta 1)
- TRAP1 (TNF receptor associated protein 1)
- TRH (thyrotropin releasing hormone)
- TUBA8 (tubulin alpha 8)
- UGGT2 (UDP-glucose glycoprotein glucosyltransferase 2)
- VNN1 (vanin 1)
- WDR4 (WDR4 tRNA N7-guanosine methyltransferase non-catalytic subunit)
- XPO1 (exportin 1)
- ZBTB39 (zinc finger and BTB domain containing 39)
- ZEB1 (zinc finger E-box binding homeobox 1)
- ZIC1 (Zic family zinc finger 1)
- ZNF154 (zinc finger protein 154)
- ZNF3 (zinc finger protein 3)
- ZNF667 (zinc finger protein 667)
- ZXDA (zinc finger X-linked duplicated A)
